# hemopoiesis

Organism: Xenopus laevis
Source: Gene Ontology annotations
Aspect: biological process
Evidence codes: IEA electronic annotation; IMP mutant phenotype; ISS sequence or structural similarity

The process whose specific outcome is the progression of the myeloid and lymphoid derived organ/tissue systems of the blood and other parts of the body over time, from formation to the mature structure. The site of hemopoiesis is variable during development, but occurs primarily in bone marrow or kidney in many adult vertebrates.

Genes annotated directly (1):
- tal1.S (T-cell acute lymphocytic leukemia 1 S homeolog): acts upstream of or within, IMP PMID:9636076

Genes annotated directly: acts upstream of or within, ISS (4):
flcn.S melk.L zfp36l2.L zfp36l2.S

Genes annotated directly: acts upstream of or within, IEA (4):
ciapin1.L notch3.L notch2.S dll3.L

Further genes annotated to more specific terms (32):
- lmo2.S (LIM domain only 2 S homeolog)
- sbds.S (SBDS ribosome assembly guanine nucleotide exchange factor S homeolog)
- zfpm1.S (zinc finger protein, FOG family member 1 S homeolog)
- rag2.S (recombination activating gene 2 S homeolog)
- jagn1.L (jagunal homolog 1 L homeolog)
- nap1l1.L (nucleosome assembly protein 1 like 1 L homeolog)
- hhex.L (hematopoietically expressed homeobox L homeolog)
- zfpm1.L (zinc finger protein, FOG family member 1 L homeolog)
- flvcr1.S (FLVCR choline and heme transporter 1 S homeolog)
- epor.L (erythropoietin receptor L homeolog)
- flvcr1.L (FLVCR choline and heme transporter 1 L homeolog)
- nemp1.L (nuclear envelope integral membrane protein 1 L homeolog)
- rag1.S (recombination activating gene 1 S homeolog)
- bix1.L (brachyury-inducible homeobox 1, gene 1 L homeolog)
- axl.L (AXL receptor tyrosine kinase L homeolog)
- lyn.L (LYN proto-oncogene, Src family tyrosine kinase L homeolog)
- cxcr4.S (C-X-C motif chemokine receptor 4 S homeolog)
- bix1.3.L (Brachyury-inducible homeobox 1, gene 3 L homeolog)
- rag1.L (recombination activating gene 1 L homeolog)
- nap1l1.S (nucleosome assembly protein 1 like 1 S homeolog)
- rabl3.S (RAB, member of RAS oncogene family-like 3 S homeolog)
- bix1.S (brachyury-inducible homeobox 1, gene 1 S homeolog)
- bix1.2.S (brachyury-inducible homeobox 1, gene 2 S homeolog)
- relb.L (v-rel avian reticuloendotheliosis viral oncogene homolog B L homeolog)
- axl.S (AXL receptor tyrosine kinase S homeolog)
- bix1.3.S (Brachyury-inducible homeobox 1, gene 3 S homeolog)
- cxcr4.L (C-X-C motif chemokine receptor 4 L homeolog)
- batf.L (basic leucine zipper transcription factor, ATF-like L homeolog)
- gata1.L (GATA binding protein 1 L homeolog)
- relb.S (v-rel avian reticuloendotheliosis viral oncogene homolog B S homeolog)
- nemp1.S (nuclear envelope integral membrane protein 1 S homeolog)
- uba5.S (ubiquitin like modifier activating enzyme 5 S homeolog)

Identifier: GO:0030097
Synonyms: blood cell biosynthesis; blood cell formation; haemopoiesis; hematopoiesis
Parent terms: is a cell development
Child terms with annotated genes: hematopoietic progenitor cell differentiation (7); leukocyte differentiation (12); myeloid cell differentiation (14); embryonic hemopoiesis (3); definitive hemopoiesis (4); myeloid cell development (2)
